Organism: Schizosaccharomyces pombe
Source: PomBase single-locus phenotype annotations

Genes whose perturbation gives this phenotype (6):
- dcr1 (dicer): dcr1delta (deletion, Other) PMID:21847092; dcr1-SHSS (amino_acid_mutation, Not assayed or wild type, Other) PMID:21847092
- maf1 (RNA polymerase III-inhibiting protein Maf1): maf1delta (deletion, quantitative PCR) PMID:31833215
- ppa1 (serine/threonine protein phosphatase PP2A catalytic subunit Ppa1): ppa1delta (deletion, quantitative PCR) PMID:31833215
- ppa2 (serine/threonine protein phosphatase PP2A catalytic subunit Ppa2): ppa2delta (deletion, quantitative PCR) PMID:31833215
- pph3 (serine/threonine protein phosphatase): pph3delta (deletion, quantitative PCR) PMID:31833215
- tit1 (tRNA isopentenyltransferase): tit1delta (deletion, transcript expression level) PMID:42391044

Phenotype: increased mature tRNA level during vegetative growth
A cell phenotype observed in the vegetative growth phase of the life cycle in which the amount of mature transfer RNA (tRNA) measured in a cell is higher than normal. Total tRNA or a specific tRNA may be affected.
Identifier: FYPO:0002564
Synonyms: increased mature transfer RNA level during vegetative growth; increased mature tRNA transcript level during vegetative growth
Parent terms: is a altered mature tRNA level during vegetative growth; is a increased ncRNA level during vegetative growth
